# PMC6547541-13059 2019 1713 MOESM2 ESM.xlsx-Eig DN-Unnamed 52

Organism: Homo sapiens
Source: Enrichr library Rummagene signatures
Set type: gene sets mined from supplementary tables of open-access papers
Resource: https://rummagene.com/

Labelled down (58):
LNX2, LYN, MUC1, NDOR1, NPAS2, NR5A2, OASL, ONECUT1, ORAI1, PLA2G1B, PLBD1, PPARD, PROX1, PSMB10, PYGL, RAB11FIP4, RAF1, RBM38, RBPJ, RELB, RIMS3, RRAD, RTN4R, SAMHD1, SAV1,
SEMA4G, SERPINB1, SGK1, SLC19A1, SLC9A1, SMAD1, SMAD6, SMARCD1, SMO, SMPDL3B, SNX33, SP100, SP110, SPRY1, TARBP2, TC2N, TCIRG1, TK1, TLR3, TMPRSS2, TNFRSF10A, TNFRSF10B, TNFRSF10C, TNFRSF10D, TPBG,
TRIM31, TRPM4, TSKU, UBD, WWC1, YAP1, YDJC, ZBTB16

Study: PMC6547541
